Gene list: lrp6
Organism: Homo sapiens
Source: Harmonizome dataset GeneRIF Biological Term Annotations
Set type: biological term
Association: gene-biological term associations from literature-supported statements describing functions of genes
Measurement: association by literature curation
low density lipoprotein receptor-related protein 6. This gene encodes a member of the low density lipoprotein (LDL) receptor gene family. LDL receptors are transmembrane cell surface proteins involved in receptor-mediated endocytosis of lipoprotein and protein ligands. The protein encoded by this gene functions as a receptor or, with Frizzled, a co-receptor for Wnt and thereby transmits the canonical Wnt/beta-catenin signaling cascade. Through its interaction with the Wnt/beta-catenin signaling cascade this gene plays a role in the regulation of cell differentiation, proliferation, and migration and the development of many cancer types. This protein undergoes gamma-secretase dependent RIP- (regulated intramembrane proteolysis) processing but the precise locations of the cleavage sites have not been determined.[provided by RefSeq, Dec 2009] (NCBI Entrez Gene Database, 4040)

Genes (53):
TCF7L2 MESD MIR126 FZD5 SPRED1 VLDLR GSK3B CREBL2 GRK5 WNT3A RSPO1 DVL3 LGR4 GRK6 CAV1 CTNNB1 LDLR VEGFA DKK2 WNT3 LRP6 TGM2 FZD8 DUSP16 SOX9
ARF1 DKK1 FRZB RHOU LRP5 PTH ARF6 PIK3R2 CDKN1B WNT1 DVL2 MIR202 SFRP2 ARRB1 TMEM198 MIR183 ARRB2 LGR5 TPPP GRB10 LYPD6 BAMBI SOST BCL2L14 BGN
SPIN2B AMER1 SERPINA4
